Organism: Gallus gallus
Source: miEAA, miRBase Cluster precursor

microRNAs (3):
gga-mir-1561, gga-mir-193a, gga-mir-365-2

microRNA set: chr18 6481068 6504948
